Organism: Mus musculus
Source: RegNetwork

Targets (453):
Patj, Fbxl2, Fos, Mmd2, Mfsd2a, Drap1, Dnajb1, Elavl2, Sap130, Sox11, Ccdc185, Kras, Myo9a, Trp53inp1, Uap1, Dcun1d4, Pts, Mapre1, Ntrk2, Mef2a, Myo10, Nufip2, Zfp277, Ywhae, Boc,
Rab6a, Traf3, Msi2, Pbsn, Prl8a9, Marchf6, Zfp664, Sypl1, Mmp20, Aktip, Dbn1, Ppa1, Rsbn1, Syde1, Sim2, Rab11fip2, Rhoa, Ndufb11, Bcl11a, Sp3, Zfp143, Sdcbp, Nr2c2, Rassf8, Lrrc59,
Zbtb41, Carhsp1, G3bp2, Entrep3, Jmjd1c, Nipbl, Hivep2, Tgfa, Crebrf, Socs1, Mier3, Mgp, Tomm20, F13a1, Uggt1, Ripk1, Trim44, Alkbh3, Arrb2, Smug1, Pea15a, Nr5a2, Ly6h, Cacna2d1, Rreb1,
Pskh1, Lgalsl, Reps2, Zmym2, Fbxo11, Dek, Rbm33, Card11, Bcorl1, Micos13, Arhgap5, Tcim, Med12l, Mest, Rcn2, Stag1, Rsrp1, Meis1, Lcorl, Wdpcp, Thoc2, Clcn4, Awat2, Papola, Jade1,
Sox1, Stx16, Ccdc93, En2, Celf2, Slk, Cntn4, Astn2, Wtap, Fam91a1, Sos1, Mbtd1, Ndp, Zfp704, Cds1, Tspan7, Ppig, Rps6ka5, Laptm4b, Lrrtm2, Dab2ip, Syvn1, Tshz3, Akap10, Spink2,
Cntln, S1pr1, Smarca4, Upp2, Sema5a, Stard6, Iigp1, Atxn1l, Cyb561d1, Eloc, Hif1a, Ets1, Six1, Rnf20, Map3k10, Ehf, Rab9, Tra2b, Rela, Csf1r, Tada2a, Rnf146, Ndst4, Scn1a, Ass1,
Cab39, Tcf12, Ubqln1, Usp9x, D5Ertd579e, AU021034, Adnp2, Gpr85, Fadd, Kcnn2, Trak2, Ctla4, Rab13, Acta1, Snd1, Cacul1, Lpin1, Stambp, Ptpn2, Aadat, Gabrg2, Dnajb4, Angel2, Tle4, Tbr1,
Smr3a, Sf3b1, Hoxc10, Adam22, Arid2, Tex14, Zfp644, Vps50, Stxbp5l, Zfp410, Arl15, Bdnf, Zfp652, Det1, Pde7b, Klhl7, Pkia, Spi1, Chd6, Kbtbd2, Pak1, Ogn, Mark2, Pam, Gsk3b,
Bcl2l11, Maf, Trpc5, Ski, Dnaaf19, Gpm6b, Saraf, Kdm7a, Taok1, Rab1, Dock4, Ifngr1, Etnk2, Arid4a, Pitx2, Zfp236, Trip12, Pigb, Sox6, Timp2, 6430571L13Rik, Foxr2, Gda, Rspo2, Lrrk2,
Rgp1, Ccdc187, Gbf1, Katnip, Bcap29, Ap4e1, Apc, Acvr2a, Nfatc3, Arl5b, Sgk3, N4bp1, Med21, Egflam, Eefsec, Usp48, Bnc2, Sytl2, Picalm, Tmem165, Fosl2, Satb1, Ust, Tspan14, Tceal9,
Cdyl, Csnk1g2, Pcdh10, Clpx, Jarid2, Crtap, Rit2, Hbp1, Tmem245, Kcnd3, Nfib, Chchd7, Ap3b1, Septin11, Dmtf1, Zdhhc20, Esyt1, Antxr2, Cep350, Trim2, Rheb, Bach1, Myb, Shisal2b, Rapgef4,
Socs6, Cdh20, Jtb, Brk1, Trappc11, Ube2d1, Gnaq, Hnrnpa2b1, Ralgapa1, Mecp2, Gm815, Bpifb2, Add3, Lratd1, Etf1, Smim26, Pld5, Ccar1, Tcf7l2, Hmox1, Foxg1, Qki, Fgf16, Ankrd28, Zfhx4,
Mphosph9, Lmbrd1, Raver2, Elf2, Ube2d3, Hhex, Scg2, Cbx1, Snrpb, Slc39a6, Cd274, Nfia, Chd8, AI316807, Prkdc, Rnf123, Pax3, Atp2b1, Cacnb4, Fam135a, Rbm26, Igsf10, Ildr1, Foxp1, Ndufs1,
Far1, Kansl1, Hnrnpa3, Itk, Pah, Ikbke, Nova1, Usp45, Slco5a1, Nfat5, Pcdh9, Pde6d, Zfp703, Etv3, Abhd16a, Pmaip1, Cdh17, Pcdh15, Sertad2, Tab2, Dhx40, Atad2b, Nrbp1, Zbtb18, Lypd9,
H3f3a, Dync1i1, Brd1, Cdip1, Relch, Tm9sf3, Cdc37, Sall1, Zfp326, Hdac9, Dclre1a, Fgf7, Rbm12, Kcnrg, Myo1d, Dock9, Nr1h3, Olfml3, Tmem35b, Agap1, Adam10, Snx17, Gmnn, Zic3, Ppil2,
Mlycd, Vezf1, Arfgef2, Uqcrfs1, Asb11, Zdhhc21, Paqr7, Cebpb, Map4k3, 2510009E07Rik, Glcci1, Wee1, Camta1, Ell2, Inpp5d, Kdm2a, Kcna1, Mafb, Tcf4, Tfdp2, Pard3b, Nrg3, Rraga, Dcbld1, Nr2f2,
Midn, Fbxo33, BC024479, Creb1, Nkx3-1, Zfp518a, Wbp1l, Pald1, Tfb1m, Dusp14, Rc3h2, Ghr, Golph3l, Gdf6, E2f2, Aicda, Gpx7, Wnk1, Gnas, Cux1, Ahcyl2, Cdc73, Scn9a, Nfe2l2, Ms4a1,
Sp1, Usp33, Pde7a, Timm8a1, Sla, Armcx2, Yipf7, Gabra6, Aak1, Inka2, Trim32, Mkx, Arhgap18, Washc3, Mpdz, Map3k14, Thoc1, Kat2a, Enpp5, Mypn, Ywhaz, Atf6, Dnttip1, Stau2, Fabp9,
Slc6a1, Prox1, Il21

Regulator: mmu-miR-155-5p
